Organism: Homo sapiens
Source: Rat Genome Database disease ontology annotations
Evidence codes: EXP inferred from experiment; ISO sequence orthology

Genes annotated directly (17):
- ATF6 (activating transcription factor 6): EXP from CTD PMID:23349890
- BAX (BCL2 associated X, apoptosis regulator): ISO PMID:27921253
- CASP3 (caspase 3): ISO PMID:27921253
- CASP9 (caspase 9): ISO PMID:27921253
- CCL5 (C-C motif chemokine ligand 5): ISO PMID:22787236
- CCR1 (C-C motif chemokine receptor 1): ISO PMID:18396336
- CR2 (complement C3d receptor 2): ISO PMID:29202042
- JAK2 (Janus kinase 2): ISO PMID:17897356
- MIR146A (microRNA 146a): ISO PMID:22363497
- NEGR1 (neuronal growth regulator 1): ISO PMID:29087046
- PDIA3 (protein disulfide isomerase family A member 3): ISO PMID:15772339
- PRNP (prion protein (Kanno blood group)): EXP from CTD PMID:11701772 | onset, ISO PMID:29157304
- SLC6A4 (solute carrier family 6 member 4): susceptibility, ISO PMID:16730863
- SOD1 (superoxide dismutase 1): EXP from CTD PMID:11701772
- SPP1 (secreted phosphoprotein 1): ISO PMID:16412998
- STAT1 (signal transducer and activator of transcription 1): ISO PMID:17897356
- STAT3 (signal transducer and activator of transcription 3): ISO PMID:17897356

Disease: scrapie
A fatal disease of the nervous system in sheep and goats, characterized by pruritus, debility, and locomotor incoordination. It is caused by proteinaceous infectious particles called PRIONS.
Identifier: DOID:5434
Synonyms: Rida
Parent terms: is a prion disease; is a Sheep Diseases
